Organism: Homo sapiens
Source: Harmonizome dataset Pathway Commons Protein-Protein Interactions
Set type: interacting protein
Association: protein-protein associations from low-throughput or high-throughput protein-protein interaction data
Measurement: association by data aggregation

Genes (9):
CR2, B3GLCT, CFB, CR1, POFUT2, MTOR, ELAVL1, C3, CFH

Gene set: CFP
complement factor properdin. This gene encodes a plasma glycoprotein that positively regulates the alternative complement pathway of the innate immune system. This protein binds to many microbial surfaces and apoptotic cells and stabilizes the C3- and C5-convertase enzyme complexes in a feedback loop that ultimately leads to formation of the membrane attack complex and lysis of the target cell. Mutations in this gene result in two forms of properdin deficiency, which results in high susceptibility to meningococcal infections. Multiple alternatively spliced variants, encoding the same protein, have been identified.[provided by RefSeq, Feb 2009] (NCBI Entrez Gene Database, 5199)
Link: http://www.ncbi.nlm.nih.gov/gene/5199
